microRNA set: kinetochore organization (GO:0051383)
Species: Homo sapiens
Database: miEAA, GO Annotations indirect mature

microRNAs (58):
- hsa-miR-6733-5p
- hsa-miR-23a-5p
- hsa-miR-4279
- hsa-miR-4476
- hsa-miR-193b-3p
- hsa-miR-6778-3p
- hsa-miR-6829-3p
- hsa-miR-6791-3p
- hsa-miR-6852-5p
- hsa-miR-1271-3p
- hsa-miR-6742-3p
- hsa-miR-660-3p
- hsa-miR-3926
- hsa-miR-1343-3p
- hsa-miR-939-3p
- hsa-miR-8063
- hsa-miR-6836-3p
- hsa-miR-4700-5p
- hsa-miR-605-5p
- hsa-miR-377-3p
- hsa-miR-8089
- hsa-miR-186-5p
- hsa-miR-6876-5p
- hsa-miR-6780b-5p
- hsa-miR-4731-5p
- hsa-miR-2110
- hsa-miR-1976
- hsa-miR-4722-3p
- hsa-miR-4493
- hsa-miR-1228-3p
- hsa-miR-4668-3p
- hsa-miR-4667-5p
- hsa-miR-550a-3-5p
- hsa-miR-3613-3p
- hsa-miR-520h
- hsa-miR-3153
- hsa-miR-1468-3p
- hsa-miR-4725-3p
- hsa-miR-2681-3p
- hsa-miR-4470
- hsa-miR-3688-5p
- hsa-miR-96-3p
- hsa-miR-325
- hsa-miR-215-5p
- hsa-miR-520g-3p
- hsa-miR-6727-3p
- hsa-miR-6739-5p
- hsa-miR-192-5p
- hsa-miR-4271
- hsa-miR-4753-5p
- hsa-miR-6783-3p
- hsa-miR-3675-3p
- hsa-miR-6747-3p
- hsa-miR-550b-2-5p
- hsa-miR-221-3p
- hsa-miR-23b-5p
- hsa-miR-20a-5p
- hsa-miR-550a-5p
